Organism: Saccharomyces cerevisiae S288C
Source: Gene Ontology annotations
Aspect: molecular function
Evidence codes: IDA direct assay; IEA electronic annotation

Genes annotated directly (1):
- LYS2 (L-aminoadipate-semialdehyde dehydrogenase): enables, IEA

Complexes and other annotated entities (1):
- Fatty-acyl-CoA synthase: enables, IDA PMID:19679086

GO term: phosphopantetheine binding
Binding to phosphopantetheine, the vitamin pantetheine 4'-(dihydrogen phosphate).
Identifier: GO:0031177
Parent terms: is a vitamin binding; is a anion binding; is a modified amino acid binding; is a sulfur compound binding
